nuclear RNA surveillance
Rattus norvegicus, Gene Ontology annotations

A process that identifies and degrades defective or aberrant RNAs within the nucleus.

Identifier: GO:0071027
Synonyms: nuclear aberrant RNA catabolic process; nuclear RNA quality control
Parent terms: is a RNA surveillance
Child terms with annotated genes: nuclear mRNA surveillance (14); nuclear polyadenylation-dependent rRNA catabolic process (6); nuclear polyadenylation-dependent snoRNA catabolic process (2); nuclear polyadenylation-dependent snRNA catabolic process (2); TRAMP-dependent tRNA surveillance pathway (6); nuclear polyadenylation-dependent CUT catabolic process (2); antisense RNA transcript catabolic process (1); RNA polymerase II transcription initiation surveillance (19)
Aspect: biological process
Evidence codes: IEA electronic annotation; ISO sequence orthology

Genes annotated directly (2):
- Wdr82 (WD repeat domain 82): involved in, IEA; ISO
- Zc3h4 (zinc finger CCCH-type containing 4): involved in, IEA; ISO

Further genes annotated to more specific terms (35):
Ints4, Ints12, Ints7, Exosc9, Ints3, Exosc3, Ppp2r1a, Myef2, Ints13, Exosc8, Ints8, Exosc10, Dis3, Magohb, Swt1, Zcchc7, Exosc6, Magoh, Rbx1, Armc5, Exosc2, Hnrnpm, Dxo, Exosc4, Ints2,
Ints5, Ints15, Ints6, Ppp2ca, Ints10, Ints1, Ints9, Ints14, Ints11, Xrn1
